positive regulation of sporulation
Candida dubliniensis CD36, Gene Ontology annotations

Any process that activates, maintains or increases the frequency, rate or extent of sporulation, the process whose specific outcome is the progression of a spore over time, from its initiation to the mature structure.

Identifier: GO:0043938
Parent terms: is a regulation of sporulation; is a positive regulation of developmental process
Regulates: positively regulates sporulation
Child terms with annotated genes: positive regulation of sporulation resulting in formation of a cellular spore (2)
Aspect: biological process
Evidence codes: IEA electronic annotation

Genes annotated directly (1):
- CD36_60210 (ubiquitin-conjugating protein): acts upstream of or within, IEA

Further genes annotated to more specific terms (1):
YPT31
